Organism: Homo sapiens
Source: KEA3, Cheng.KSIN library
Content: kinase-substrate interactions compiled by Cheng and colleagues

Substrates (37):
- ANXA2 (annexin A2)
- ASAP2 (ArfGAP with SH3 domain, ankyrin repeat and PH domain 2)
- ASAP3 (ArfGAP with SH3 domain, ankyrin repeat and PH domain 3)
- ATXN3 (ataxin 3)
- AXL (AXL receptor tyrosine kinase)
- BCL3 (BCL3 transcription coactivator)
- CBL (Cbl proto-oncogene)
- CRK (CRK proto-oncogene, adaptor protein)
- CTTN (cortactin)
- EIF4B (eukaryotic translation initiation factor 4B)
- GPD1L (glycerol-3-phosphate dehydrogenase 1 like)
- HCLS1 (hematopoietic cell-specific Lyn substrate 1)
- HDAC3 (histone deacetylase 3)
- HLCS (holocarboxylase synthetase)
- HNRNPK (heterogeneous nuclear ribonucleoprotein K)
- MAGEA12 (MAGE family member A12)
- MBNL3 (muscleblind like splicing regulator 3)
- MTA1 (metastasis associated 1)
- NPM1 (nucleophosmin 1)
- PAXBP1 (PAX3 and PAX7 binding protein 1)
- PPP1R13L (protein phosphatase 1 regulatory subunit 13 like)
- PRKCB (protein kinase C beta)
- RCHY1 (ring finger and CHY zinc finger domain containing 1)
- RGCC (regulator of cell cycle)
- RUFY1 (RUN and FYVE domain containing 1)
- SND1 (staphylococcal nuclease and tudor domain containing 1)
- SRXN1 (sulfiredoxin 1)
- STARD3 (StAR related lipid transfer domain containing 3)
- SUMO4 (small ubiquitin like modifier 4)
- TRAT1 (T cell receptor associated transmembrane adaptor 1)
- TRIP10 (thyroid hormone receptor interactor 10)
- TRIP6 (thyroid hormone receptor interactor 6)
- TRNAU1AP (tRNA selenocysteine 1 associated protein 1)
- UBE2A (ubiquitin conjugating enzyme E2 A)
- VHL (von Hippel-Lindau tumor suppressor)
- YWHAH (tyrosine 3-monooxygenase/tryptophan 5-monooxygenase activation protein eta)
- ZCCHC10 (zinc finger CCHC-type containing 10)

Kinase: BMX (BMX non-receptor tyrosine kinase)
